GO term: stem cell factor receptor binding
Species: Bos taurus
Database: Gene Ontology annotations
Description: Binding to a stem cell factor receptor (SCFR), a type III transmembrane kinase receptor.
Identifier: GO:0005173
Synonyms: SCFR binding
Parent terms: is a cytokine receptor binding
Aspect: molecular function
Evidence codes: IEA electronic annotation

Genes annotated directly: enables, IEA (4):
KITLG, SH2B3, SPRED2, SPRED1
